Organism: Gallus gallus
Source: Gene Ontology annotations
Aspect: biological process
Evidence codes: IEA electronic annotation

Genes annotated directly (3):
- LOC101748577 (uncharacterized LOC101748577): involved in, IEA
- NRP2 (neuropilin 2): involved in, IEA
- PLXNA4 (plexin A4): involved in, IEA

GO term: facial nerve structural organization
The process that contributes to the act of creating the structural organization of the facial nerve. This process pertains to the physical shaping of a rudimentary structure. This sensory and motor nerve supplies the muscles of facial expression and the expression and taste at the anterior two-thirds of the tongue. The principal branches are the superficial ophthalmic, buccal, palatine and hyomandibular. The main trunk synapses within pterygopalatine ganglion in the parotid gland and this ganglion then gives of nerve branches which supply the lacrimal gland and the mucous secreting glands of the nasal and oral cavities.
Identifier: GO:0021612
Synonyms: facial nerve structural organisation
Parent terms: is a cranial nerve structural organization; part of facial nerve morphogenesis
